microRNA set: AGUGCUU
Species: Homo sapiens
Database: miEAA, miRBase Seed family mature

microRNAs (1):
- hsa-miR-520f-3p
